Organism: Homo sapiens
Source: MSigDB 2026.2.Hs, GO biological process

Members (121):
ADAT2 ADAT3 ADGRG1 AKIRIN2 ARHGAP11B ATIC ATP2B4 BBS2 BBS4 BLOC1S2 BLOC1S6 BNIP3 BTBD3 CASP3 CCDC85C CDK5R1 CDK6 CFL1 CNTNAP2 COL3A1 CSNK2A2 DAB1 DAB2IP DISC1 DIXDC1
DMD EFHC1 EIF2B5 EOMES EPHA5 EZH1 EZH2 FAT4 FEZ1 FGF13 FLNA FOS FOXP2 FXR1 FXR2 GART GRIA1 GRIN3A GSK3B HTR5A HTR6 KCNA1 KCNA2 KDM6B KIF14
KIF26A KIRREL3 LAMB1 LHX6 LRP8 MBOAT7 MCPH1 MDK MFSD2A MGARP MKKS NARS1 NCAPG2 NCOA1 NDE1 NDEL1 NEFL NEUROD1 NF1 NOTCH2NLA NOTCH2NLB NOTCH2NLC NPY NSUN5 NTRK2
OGDH P2RY12 PAFAH1B1 PALS1 PAX6 PEX13 PHACTR1 PHLPP2 PLCB1 PLXNA3 PPP1R9B PROX1 PTEN RARA RELN ROBO1 RTN4 SCT SEMA6B SLC2A1 SLC32A1 SLC38A2 SLIT2 SMC2 SMC4
SOCS7 SRD5A1 SRD5A2 SRGAP2 SRGAP2C SUN1 SUN2 TBR1 TMEM108 TMEM14B TRAPPC9 TSKU TUBA1A TUBB2A UQCRQ WDR62 XAB2 XRN2 ZIC1 ZIC3 ZMIZ1

Gene list: GOBP_PALLIUM_DEVELOPMENT
pallium development
Exact source: GO:0021543
